Organism: Drosophila melanogaster
Source: Gene Ontology annotations
Aspect: biological process
Evidence codes: IMP mutant phenotype

Genes annotated directly (1):
- Pi3K92E (Phosphatidylinositol 3-kinase 92E): involved in, IMP PMID:17043223

GO term: entry into diapause
The dormancy process that results in entry into diapause. Diapause is a neurohormonally mediated, dynamic state of low metabolic activity. Associated characteristics of this form of dormancy include reduced morphogenesis, increased resistance to environmental extremes, and altered or reduced behavioral activity. Full expression develops in a species-specific manner, usually in response to a number of environmental stimuli that precede unfavorable conditions. Once diapause has begun, metabolic activity is suppressed even if conditions favorable for development prevail. Once initiated, only certain stimuli are capable of releasing the organism from this state, and this characteristic is essential in distinguishing diapause from hibernation.
Identifier: GO:0055115
Parent terms: is a dormancy process
